regulation of vacuole organization
Aspergillus nidulans FGSC A4, Gene Ontology annotations

Any process that modulates the frequency, rate or extent of a process involved in the formation, arrangement of constituent parts, or disassembly of a vacuole.

Identifier: GO:0044088
Synonyms: regulation of vacuole organisation
Parent terms: is a regulation of organelle organization
Regulates: regulates vacuole organization
Child terms with annotated genes: regulation of vacuole fusion, non-autophagic (3); positive regulation of vacuole organization (3); regulation of autophagosome assembly (4)
Aspect: biological process
Evidence codes: IMP mutant phenotype

Genes annotated directly (1):
- ANIA_03842 (Rab family GTPase rabB): acts upstream of or within, IMP PMID:20534811

Further genes annotated to more specific terms (7):
- ANIA_06618 (GTPase-activating protein GYP7)
- ANIA_01545 (protein phosphatase 2A regulatory subunit CDC55)
- cdcA (phosphoprotein phosphatase CDC14)
- ANIA_03752 (putative TBC domain protein)
- ANIA_00163 (rho GDP-dissociation inhibitor)
- ANIA_09467 (protein phosphatase 2A regulatory subunit RTS1)
- avaA
